GO term: cluster of actin-based cell projections
Species: Canis lupus familiaris
Database: Gene Ontology annotations
Description: A cell part consisting of multiple, closely packed actin-based cell projections.
Identifier: GO:0098862
Parent terms: is a cellular anatomical structure
Child terms with annotated genes: brush border (57); stereocilium bundle (50)
Aspect: cellular component
Evidence codes: IEA electronic annotation

Genes annotated directly (1):
- ESPN (espin): located in, IEA

Further genes annotated to more specific terms (103):
- A0A8I3MRH0
- ACE2 (angiotensin converting enzyme 2)
- ACTN3 (actinin alpha 3)
- ADCY6 (adenylate cyclase 6)
- ADGRV1 (adhesion G protein-coupled receptor V1)
- AQP1 (aquaporin 1)
- ATP6V0A4 (ATPase H+ transporting V0 subunit a4)
- ATP8B1 (ATPase phospholipid transporting 8B1)
- BBS2 (Bardet-Biedl syndrome 2)
- CAPZA2 (capping actin protein of muscle Z-line subunit alpha 2)
- CD36 (CD36 molecule)
- CDC14A (cell division cycle 14A)
- CDHR2 (cadherin related family member 2)
- CDHR5 (cadherin related family member 5)
- CEACAM16 (CEA cell adhesion molecule 16, tectorial membrane component)
- CELSR3 (cadherin EGF LAG seven-pass G-type receptor 3)
- CIB2 (calcium and integrin binding family member 2)
- CLRN1 (clarin 1)
- CLRN2 (clarin 2)
- CORO2A (coronin 2A)
- CUBN (cubilin)
- CYBRD1 (cytochrome b reductase 1)
- DCDC2 (doublecortin domain containing 2)
- DCXR (dicarbonyl and L-xylulose reductase)
- DIAPH1 (diaphanous related formin 1)
- DIAPH3 (diaphanous related formin 3)
- DRD5 (dopamine receptor D5)
- ENPEP (glutamyl aminopeptidase)
- EPS8 (EGFR pathway substrate 8, signaling adaptor)
- EPS8L2 (EPS8 signaling adaptor L2)
- ESPNL (espin like)
- EZR (ezrin)
- FCHSD2 (FCH and double SH3 domains 2)
- FLII (FLII actin remodeling protein)
- FSCN2 (fascin actin-bundling protein 2, retinal)
- GNA12 (G protein subunit alpha 12)
- GNA13 (G protein subunit alpha 13)
- GRXCR1 (glutaredoxin and cysteine rich domain containing 1)
- GRXCR2 (glutaredoxin and cysteine rich domain containing 2)
- IFT20 (intraflagellar transport 20)
- KNCN (kinocilin)
- LCTL (lactase like)
- LIMA1 (LIM domain and actin binding 1)
- LRP2 (LDL receptor related protein 2)
- MKKS (MKKS centrosomal shuttling protein)
- MORN4 (MORN repeat containing 4)
- MPP1 (MAGUK p55 scaffold protein 1)
- MYH14 (myosin heavy chain 14)
- MYH9 (myosin heavy chain 9)
- MYO1A (myosin IA)
- MYO1B (myosin IB)
- MYO1C (myosin IC)
- MYO1D (myosin ID)
- MYO1E (myosin IE)
- MYO3A (myosin IIIA)
- MYO3B (myosin IIIB)
- MYO7A (myosin VIIA)
- MYO7B (myosin VIIB)
- NHERF1 (NHERF family PDZ scaffold protein 1)
- NHERF4 (NHERF family PDZ scaffold protein 4)
- PCDH15 (protocadherin related 15)
- PDZD7 (PDZ domain containing 7)
- PJVK (pejvakin)
- PKHD1L1 (PKHD1 like 1)
- PLB1 (phospholipase B1)
- PLD2 (phospholipase D2)
- PLEC (plectin)
- PLS1 (plastin 1)
- PRKCI (protein kinase C iota)
- PTPRQ (protein tyrosine phosphatase receptor type Q)
- RALGDS (ral guanine nucleotide dissociation stimulator)
- RHOC (ras homolog family member C)
- RIPOR2 (RHO family interacting cell polarization regulator 2)
- RSPH9 (radial spoke head component 9)
- SCART1
- SLC11A2 (solute carrier family 11 member 2)
- SLC15A1 (solute carrier family 15 member 1)
- SLC17A4 (solute carrier family 17 member 4)
- SLC28A3 (solute carrier family 28 member 3)
- SLC2A2 (solute carrier family 2 member 2)
- SLC34A1 (solute carrier family 34 member 1)
- SLC34A2 (solute carrier family 34 member 2)
- SLC34A3 (solute carrier family 34 member 3)
- SLC3A1 (solute carrier family 3 member 1)
- SLC6A18 (solute carrier family 6 member 18)
- SLC6A19 (solute carrier family 6 member 19)
- SLC75A1 (solute carrier family 75 member 1)
- SLC7A9 (solute carrier family 7 member 9)
- SLC9A3 (solute carrier family 9 member A3)
- SOAT2 (sterol O-acyltransferase 2)
- STRC (stereocilin)
- STX4 (syntaxin 4)
- TMC1 (transmembrane channel like 1)
- TMC2 (transmembrane channel like 2)
- TPRN (taperin)
- TRPA1 (transient receptor potential cation channel subfamily A member 1)
- TRPM6 (transient receptor potential cation channel subfamily M member 6)
- TSPEAR (thrombospondin type laminin G domain and EAR repeats)
- TWF2 (twinfilin actin binding protein 2)
- USH1C (USH1 protein network component harmonin)
- USH2A (usherin)
- VIL1 (villin 1)
- WHRN (whirlin)
